TNFSF15 (Homo sapiens): relations recorded in MSigDB transcription factor motif sets

TNFSF15 has its expression controlled by CEBPA; FOXI1; FOXL1; HLF; IRF1; IRF7; IRF8; MAZ; NR1H4; REL; RELA; STAT1; STAT2.